Organism: Homo sapiens
Source: miEAA, miRWalk GO mature

microRNAs (1):
hsa-miR-148b-3p

microRNA set: GO0004957 prostaglandin e receptor activity
